Organism: Homo sapiens
Source: ChEA3 tissue library, pancreas
Content: genes co-expressed with the factor in samples of this tissue

Co-expressed genes (300):
CAVIN1, AC013461.1, SYDE1, KANK2, MYO1C, MAP3K14, NACC2, TBCD, PDE4A, MCAM, MSRB3, TPM2, PPP1R9B, OSBPL1A, DAZAP1, NLRX1, PIAS3, IMPDH1, NFATC1, NKX3-2, PPM1F, NDE1, PLXND1, SEPTIN9, MYBBP1A,
KLF16, RNF216, LRFN1, AFAP1, PXN, PALD1, TRIM47, EPB41L2, PTPN14, SSC5D, HAPLN3, NACC1, U2AF2, ZCCHC24, DLX2, RAB3IL1, MARVELD1, SSPN, DHX37, EMD, ITPKB, SAMD4B, PIP5K1C, CSF1, SUPT5H,
SLFNL1, PAK4, EHD2, B4GALT2, MAP3K10, ANKRD13B, MAP4, AKT2, ZYX, SACK1D, OSR2, SKI, PPRC1, CLUH, ADGRE5, HOXC6, ZNF787, ENTREP3, NXN, RAVER1, GAS2L1, HS1BP3, DLX4, CORO6, DPP9,
RUSC2, PRAME, ITPRIP, TGFB1I1, SPATS2L, OSBPL5, CNTROB, CCDC137, ANLN, CD109, ESX1, HOXC10, CDC25B, HOXB7, SH3RF3, GPIHBP1, ZIC2, DDX54, TRIM65, GALNS, GLI1, PLEKHF1, CEND1, RNH1, KCNQ4,
CCDC88A, PRR35, EPN1, BRME1, IRAK1, HNRNPL, CPTP, BOP1, XPO6, CGAS, B4GALNT1, ANTXR1, SNAPC2, RP11-496I2.5, RHOG, H3P4, NCLN, NOC2L, C19orf47, C1QTNF12, HMX3, MED29, ECT2, CRIM1, SARS2,
RBM24, ARHGAP29, CRAT, LMNB2, CENPI, ABCD1, SLC35F2, CYP4F22, PAX2, FSCN1, SNX8, GBX2, RP1-302G2.5, BOK, HK1, SMYD5, INHBB, SBK3, SLC25A43, STK11, FASTKD4, WBP1L, SMTN, CNTNAP1, DNAAF5,
ARHGDIA, SLC25A10, FAAP100, RAC1, WDR81, EMILIN1, EIF4G1, RP11-55J15.2, ELN, SMC6, MAZ, SLC10A3, ELK1, ZBTB47, HMG20B, LLNLR-304A6.2, NELFB, LRWD1, MMP17, PPP2R5D, DDX43, HRH1, NFKBIB, CDCA7, TMEM278,
PRRT4, OGDH, RFLNB, HOXB4, SRF, PRRX2, FOXO1B, HMX2, RPS6KA4, SLC25A22, TACC2, C1R, DNMT1, TIMM50, TRERF1, SMPD4, SLC66A2, MGAT1, MYBL1, C1QL4, HOXC8, ATP8B3, FBF1, MELK, ADISSP,
OSCAR, PTPA, TPX2, FAM53A, AVPR2, HOXC11, COLGALT1, MEN1, SIX5, FAM43B, CENPB, UTP14A, KHSRPP1, PAQR4, FIBCD1, CBL, CTDSP1, PPAN, SOX18, SPAG5, ERCC6L, AHNAK2, ZNF768, PPP6R1, FOXK2,
INO80E, YIF1B, HPCAL1, RASSF8, RARG, REXO1, SGO2, KIF4A, ZNF213, LIMS2, ABTB2, KNL1, ITGB5, COL8A2, PNPLA6, PITX3, SART1, TIMM44, SYNM, DVL1, WDR62, RP11-145E5.5, RELA, MICB, TYMS,
ABCC1, TCOF1, ATF5, CIMAP1D, PHRF1, BUB1, ALDH1B1, TBX1, PLK1, XAB2, AKT1S1, GRHPR, MAP7D1, FHL3, ARHGAP11A, MBD3, KCNQ5, TAF6, GNA11, GATA2, BNIP3P11, PKN1, NUP188, RP11-126O22.10, ZIC5,
C11orf68, LMNA, RUMY2, GPR137, CARM1, PELP1, RUMY4, RACGAP1, PRICKLE3, SMC4, BARX1, SLC12A7, SH3GL1, SRM, ST3GAL4, NEU4, ATAD3B, KCTD17, UBTF, PUS1, NADK, TRIM28, VPS37B, PEX10, KLHL4

Transcription factor: NFIX (nuclear factor I X)
